Gene set: PMC8058711-thnov11p5831s3.xls-Kegg down-KEGG HISTIDINE METABOLISM
Species: Homo sapiens
Database: Enrichr library Rummagene signatures
Study: PMC8058711
Set type: gene sets mined from supplementary tables of open-access papers
Resource: https://rummagene.com/

Labelled down (22):
- UROC1 (urocanate hydratase 1)
- ALDH1A3 (aldehyde dehydrogenase 1 family member A3)
- ALDH3A2 (aldehyde dehydrogenase 3 family member A2)
- HDC (histidine decarboxylase)
- ALDH2 (aldehyde dehydrogenase 2 family member)
- HEMK1 (HemK methyltransferase 1, mitochondrial release factors N(5)-glutamine)
- METTL2A (methyltransferase 2A, tRNA N3-cytidine)
- ASPA (aspartoacylase)
- LCMT2 (leucine carboxyl methyltransferase 2)
- AMDHD1 (amidohydrolase domain containing 1)
- ALDH3B1 (aldehyde dehydrogenase 3 family member B1)
- ALDH1B1 (aldehyde dehydrogenase 1 family member B1)
- HAL (histidine ammonia-lyase)
- ACY3 (aminoacylase 3)
- METTL6 (methyltransferase 6, tRNA N3-cytidine)
- FTCD (formimidoyltransferase cyclodeaminase)
- ALDH9A1 (aldehyde dehydrogenase 9 family member A1)
- LCMT1 (leucine carboxyl methyltransferase 1)
- TRMT11 (tRNA methyltransferase 11)
- METTL2B (methyltransferase 2B, tRNA N3-cytidine)
- AOC1 (amine oxidase copper containing 1)
- ALDH3A1 (aldehyde dehydrogenase 3 family member A1)
